topiramate
Homo sapiens, DrugCentral

Targets (26):
- CA1 (carbonic anhydrase 1): pKi 6.6; enzyme
- CA12 (carbonic anhydrase 12): pKi 8.42; enzyme
- CA13 (carbonic anhydrase 13): pKi 7.33; enzyme
- CA14 (carbonic anhydrase 14): pKi 5.84; enzyme
- CA2 (carbonic anhydrase 2): inhibitor; mechanism of action; pKi 8.3; enzyme
- CA4 (carbonic anhydrase 4): inhibitor; mechanism of action; pKi 5.31; enzyme
- CA5A (carbonic anhydrase 5A): pKd 7.6; enzyme
- CA5B (carbonic anhydrase 5B): pKi 7.52; enzyme
- CA6 (carbonic anhydrase 6): pKi 7.35; enzyme
- CA7 (carbonic anhydrase 7): pKi 9.06; enzyme
- CA9 (carbonic anhydrase 9): pKi 7.24; enzyme
- GABRA1 (gamma-aminobutyric acid type A receptor subunit alpha1): positive modulator; mechanism of action; ion channel
- GABRB2 (gamma-aminobutyric acid type A receptor subunit beta2): positive modulator; mechanism of action; ion channel
- GABRG2 (gamma-aminobutyric acid type A receptor subunit gamma2): positive modulator; mechanism of action; ion channel
- GRIA1 (glutamate ionotropic receptor AMPA type subunit 1): antagonist; mechanism of action; ion channel
- GRIA2 (glutamate ionotropic receptor AMPA type subunit 2): antagonist; mechanism of action; ion channel
- GRIA3 (glutamate ionotropic receptor AMPA type subunit 3): antagonist; mechanism of action; ion channel
- GRIA4 (glutamate ionotropic receptor AMPA type subunit 4): antagonist; mechanism of action; ion channel
- GRIK1 (glutamate ionotropic receptor kainate type subunit 1): antagonist; mechanism of action; ion channel
- GRIK2 (glutamate ionotropic receptor kainate type subunit 2): antagonist; mechanism of action; ion channel
- GRIK3 (glutamate ionotropic receptor kainate type subunit 3): antagonist; mechanism of action; ion channel
- GRIK4 (glutamate ionotropic receptor kainate type subunit 4): antagonist; mechanism of action; ion channel
- GRIK5 (glutamate ionotropic receptor kainate type subunit 5): antagonist; mechanism of action; ion channel
- NR1I2 (nuclear receptor subfamily 1 group I member 2): nuclear hormone receptor
- SCN1A (sodium voltage-gated channel alpha subunit 1): blocker; mechanism of action; ion channel
- SCN5A (sodium voltage-gated channel alpha subunit 5): blocker; mechanism of action; ion channel
